Organism: Drosophila melanogaster
Source: Alliance of Genome Resources curated wild-type expression (part 1 of 2)

Genes expressed here (356):
- Adck1: (embryonic stage 13, RNA in situ); (embryonic stage 14, RNA in situ); 2 more
- al: (embryonic stage 13, RNA in situ); (embryonic stage 14, RNA in situ); 2 more
- Alg11: (embryonic stage 14, RNA in situ); (embryonic stage 15, RNA in situ); 2 more
- Alg2: (embryonic stage 13, RNA in situ); (embryonic stage 16, RNA in situ); 2 more
- Alg7: (embryonic stage 15, RNA in situ); (embryonic stage 16, RNA in situ); 2 more
- alpha-Man-Ib: (embryonic stage 15, RNA in situ); (embryonic stage 14, RNA in situ); 2 more
- alpha-Spec: (embryonic stage 13, RNA in situ); (embryonic stage 16, RNA in situ); 2 more
- alphaCOP: (embryonic stage 14, RNA in situ); (embryonic stage 13, RNA in situ); 2 more
- AMPdeam: (embryonic stage 16, RNA in situ); (embryonic stage 13, RNA in situ); 2 more
- Ance: (embryonic stage 14, RNA in situ); (embryonic stage 13, RNA in situ); 2 more
- ara: (embryonic stage 14, RNA in situ); (embryonic stage 13, RNA in situ); 2 more
- aralar1: (embryonic stage 14, RNA in situ); (embryonic stage 15, RNA in situ); 2 more
- Argl: (embryonic stage 15, RNA in situ); (embryonic stage 14, RNA in situ); 2 more
- arm: (embryonic stage 17, immunohistochemistry) PMID:14998929
- aus: (embryonic stage 15, RNA in situ); (embryonic stage 14, RNA in situ); 2 more
- bab2: (embryonic stage 16, RNA in situ); (embryonic stage 14, RNA in situ); 2 more
- bai: (embryonic stage 13, RNA in situ); (embryonic stage 16, RNA in situ); 2 more
- bbg: (embryonic stage 14, RNA in situ); (embryonic stage 16, RNA in situ); 2 more
- betaCOP: (embryonic stage 15, RNA in situ); (embryonic stage 16, RNA in situ); 2 more
- BicD: (embryonic stage 15, RNA in situ); (embryonic stage 14, RNA in situ); 2 more
- boi: (embryonic stage 13, RNA in situ); (embryonic stage 16, RNA in situ); 2 more
- boly (borrelly): (embryonic stage 14, RNA in situ); (embryonic stage 15, RNA in situ); 2 more
- bond: (embryonic stage 15, RNA in situ); (embryonic stage 16, RNA in situ); 2 more
- bowl (brother of odd with entrails limited): (embryonic stage 14, RNA in situ); (embryonic stage 15, RNA in situ); 2 more
- brwl: (embryonic stage 15, RNA in situ); (embryonic stage 13, RNA in situ); 2 more
- by: (embryonic stage 16, RNA in situ) PMID:15030759; (embryonic stage 15, RNA in situ) PMID:15030759; 1 more
- Camta: (embryonic stage 14, RNA in situ); (embryonic stage 16, RNA in situ); 2 more
- Catsup: (embryonic stage 16, RNA in situ); (embryonic stage 13, RNA in situ); 2 more
- caup: (embryonic stage 16, RNA in situ); (embryonic stage 13, RNA in situ); 2 more
- Ccm3: (embryonic stage 15, RNA in situ); (embryonic stage 16, RNA in situ); 2 more
- CCT3: (embryonic stage 13, RNA in situ); (embryonic stage 16, RNA in situ); 2 more
- CD98hc: (embryonic stage 14, RNA in situ); (embryonic stage 15, RNA in situ); 2 more
- cdi: (embryonic stage 12, RNA in situ) PMID:10390152; (embryonic stage 11, RNA in situ) PMID:10390152; 1 more
- CenB1A: (embryonic stage 16, RNA in situ); (embryonic stage 15, RNA in situ); 2 more
- CG10211: (embryonic stage 14, RNA in situ); (embryonic stage 16, RNA in situ); 2 more
- CG10433 (uncharacterized protein): (embryonic stage 16, RNA in situ); (embryonic stage 14, RNA in situ); 2 more
- CG10660: (embryonic stage 15, RNA in situ); (embryonic stage 13, RNA in situ); 2 more
- CG10962 (uncharacterized protein): (embryonic stage 14, RNA in situ); (embryonic stage 16, RNA in situ); 2 more
- CG11134 (uncharacterized protein): (embryonic stage 13, RNA in situ); (embryonic stage 15, RNA in situ); 2 more
- CG11247: (embryonic stage 16, RNA in situ); (embryonic stage 15, RNA in situ); 2 more
- CG11353: (embryonic stage 15, RNA in situ); (embryonic stage 16, RNA in situ); 2 more
- CG11537: (embryonic stage 15, RNA in situ); (embryonic stage 16, RNA in situ); 2 more
- CG11790: (embryonic stage 14, RNA in situ); (embryonic stage 15, RNA in situ); 2 more
- CG12075: (embryonic stage 14, RNA in situ); (embryonic stage 15, RNA in situ); 2 more
- CG12104: (embryonic stage 16, RNA in situ); (embryonic stage 15, RNA in situ); 2 more
- CG12268 (uncharacterized protein): (embryonic stage 14, RNA in situ); (embryonic stage 16, RNA in situ); 2 more
- CG12384: (embryonic stage 15, RNA in situ); (embryonic stage 13, RNA in situ); 2 more
- CG1273: (embryonic stage 15, RNA in situ); (embryonic stage 13, RNA in situ); 2 more
- CG13003: (embryonic stage 16, RNA in situ); (embryonic stage 13, RNA in situ); 2 more
- CG13321: (embryonic stage 15, RNA in situ); (embryonic stage 13, RNA in situ); 2 more
- CG13506: (embryonic stage 13, RNA in situ); (embryonic stage 15, RNA in situ); 2 more
- CG13631: (embryonic stage 14, RNA in situ); (embryonic stage 16, RNA in situ); 2 more
- CG13806: (embryonic stage 15, RNA in situ); (embryonic stage 13, RNA in situ); 2 more
- CG13847 (uncharacterized protein): (embryonic stage 15, RNA in situ); (embryonic stage 16, RNA in situ); 2 more
- CG1440: (embryonic stage 16, RNA in situ); (embryonic stage 14, RNA in situ); 2 more
- CG14626: (embryonic stage 15, RNA in situ); (embryonic stage 16, RNA in situ); 2 more
- CG14830: (embryonic stage 13, RNA in situ); (embryonic stage 15, RNA in situ); 2 more
- CG1486: (embryonic stage 16, RNA in situ); (embryonic stage 15, RNA in situ); 2 more
- CG14866: (embryonic stage 14, RNA in situ); (embryonic stage 15, RNA in situ); 2 more
- CG15043: (embryonic stage 14, RNA in situ); (embryonic stage 16, RNA in situ); 2 more
- CG15044 (uncharacterized protein): (embryonic stage 13, RNA in situ); (embryonic stage 16, RNA in situ); 2 more
- CG1532: (embryonic stage 13, RNA in situ); (embryonic stage 15, RNA in situ); 2 more
- CG1572: (embryonic stage 15, RNA in situ); (embryonic stage 13, RNA in situ); 2 more
- CG15818: (embryonic stage 13, RNA in situ); (embryonic stage 16, RNA in situ); 2 more
- CG1607: (embryonic stage 14, RNA in situ); (embryonic stage 15, RNA in situ); 2 more
- CG1663: (embryonic stage 15, RNA in situ); (embryonic stage 14, RNA in situ); 2 more
- CG16787 (uncharacterized protein): (embryonic stage 14, RNA in situ); (embryonic stage 15, RNA in situ); 2 more
- CG1698: (embryonic stage 14, RNA in situ); (embryonic stage 15, RNA in situ); 2 more
- CG17027: (embryonic stage 14, RNA in situ); (embryonic stage 15, RNA in situ); 2 more
- CG17121: (embryonic stage 15, RNA in situ); (embryonic stage 16, RNA in situ); 2 more
- CG17600: (embryonic stage 16, RNA in situ); (embryonic stage 13, RNA in situ); 2 more
- CG17786: (embryonic stage 15, RNA in situ); (embryonic stage 14, RNA in situ); 2 more
- CG1785: (embryonic stage 13, RNA in situ); (embryonic stage 14, RNA in situ); 2 more
- CG18473: (embryonic stage 13, RNA in situ); (embryonic stage 15, RNA in situ); 2 more
- CG1910: (embryonic stage 14, RNA in situ); (embryonic stage 13, RNA in situ); 2 more
- CG30116: (embryonic stage 15, RNA in situ); (embryonic stage 16, RNA in situ); 2 more
- CG30394: (embryonic stage 15, RNA in situ); (embryonic stage 13, RNA in situ); 2 more
- CG30427: (embryonic stage 14, RNA in situ); (embryonic stage 16, RNA in situ); 2 more
- CG31036: (embryonic stage 15, RNA in situ); (embryonic stage 16, RNA in situ); 2 more
- CG31321: (embryonic stage 15, RNA in situ); (embryonic stage 14, RNA in situ); 2 more
- CG31689: (embryonic stage 16, RNA in situ); (embryonic stage 14, RNA in situ); 2 more
- CG3184 (uncharacterized protein): (embryonic stage 15, RNA in situ); (embryonic stage 13, RNA in situ); 2 more
- CG32137: (embryonic stage 15, RNA in situ); (embryonic stage 14, RNA in situ); 2 more
- CG32302: (embryonic stage 14, RNA in situ); (embryonic stage 13, RNA in situ); 2 more
- CG32354 (uncharacterized protein): (embryonic stage 15, RNA in situ); (embryonic stage 16, RNA in situ); 2 more
- CG32473: (embryonic stage 14, RNA in situ); (embryonic stage 13, RNA in situ); 2 more
- CG32694: (embryonic stage 16, RNA in situ); (embryonic stage 15, RNA in situ); 2 more
- CG32855: (embryonic stage 13, RNA in situ); (embryonic stage 15, RNA in situ); 2 more
- CG33111: (embryonic stage 13, RNA in situ); (embryonic stage 14, RNA in situ); 2 more
- CG33144: (embryonic stage 14, RNA in situ); (embryonic stage 16, RNA in situ); 2 more
- CG3376: (embryonic stage 16, RNA in situ); (embryonic stage 15, RNA in situ); 2 more
- CG3860: (embryonic stage 13, RNA in situ); (embryonic stage 15, RNA in situ); 2 more
- CG3987: (embryonic stage 14, RNA in situ); (embryonic stage 13, RNA in situ); 2 more
- CG4194: (embryonic stage 14, RNA in situ); (embryonic stage 15, RNA in situ); 2 more
- CG4199: (embryonic stage 13, RNA in situ); (embryonic stage 16, RNA in situ); 2 more
- CG42728: (embryonic stage 16, RNA in situ); (embryonic stage 13, RNA in situ); 2 more
- CG43333: (embryonic stage 14, RNA in situ); (embryonic stage 16, RNA in situ); 2 more
- CG43394: (embryonic stage 14, RNA in situ); (embryonic stage 13, RNA in situ); 2 more
- CG43861: (embryonic stage 16, RNA in situ); (embryonic stage 15, RNA in situ); 2 more
- CG44250: (embryonic stage 15, RNA in situ); (embryonic stage 14, RNA in situ); 2 more
- CG46280: (embryonic stage 15, RNA in situ); (embryonic stage 14, RNA in situ); 2 more
- CG4629: (embryonic stage 13, RNA in situ); (embryonic stage 14, RNA in situ); 2 more
- CG4678: (embryonic stage 13, RNA in situ); (embryonic stage 14, RNA in situ); 2 more
- CG5382 (uncharacterized protein): (embryonic stage 16, RNA in situ); (embryonic stage 14, RNA in situ); 2 more
- CG5541: (embryonic stage 14, RNA in situ); (embryonic stage 15, RNA in situ); 2 more
- CG5819: (embryonic stage 16, RNA in situ); (embryonic stage 15, RNA in situ); 2 more
- CG5885: (embryonic stage 13, RNA in situ); (embryonic stage 14, RNA in situ); 2 more
- CG6321: (embryonic stage 14, RNA in situ); (embryonic stage 16, RNA in situ); 2 more
- CG6695: (embryonic stage 16, RNA in situ); (embryonic stage 13, RNA in situ); 2 more
- CG6847: (embryonic stage 15, RNA in situ); (embryonic stage 14, RNA in situ); 2 more
- CG6933: (embryonic stage 14, RNA in situ); (embryonic stage 15, RNA in situ); 2 more
- CG7017: (embryonic stage 13, RNA in situ); (embryonic stage 14, RNA in situ); 2 more
- CG7179: (embryonic stage 14, RNA in situ); (embryonic stage 13, RNA in situ); 2 more
- CG7298: (embryonic stage 15, RNA in situ); (embryonic stage 16, RNA in situ); 2 more
- CG7567: (embryonic stage 13, RNA in situ); (embryonic stage 15, RNA in situ); 2 more
- CG7702: (embryonic stage 15, RNA in situ); (embryonic stage 16, RNA in situ); 2 more
- CG7714 (uncharacterized protein): (embryonic stage 16, RNA in situ); (embryonic stage 15, RNA in situ); 2 more
- CG7715: (embryonic stage 15, RNA in situ); (embryonic stage 14, RNA in situ); 2 more
- CG7997: (embryonic stage 14, RNA in situ); (embryonic stage 15, RNA in situ); 2 more
- CG8249: (embryonic stage 14, RNA in situ); (embryonic stage 13, RNA in situ); 2 more
- CG8303: (embryonic stage 16, RNA in situ); (embryonic stage 13, RNA in situ); 2 more
- CG8320: (embryonic stage 14, RNA in situ); (embryonic stage 13, RNA in situ); 2 more
- CG8547: (embryonic stage 14, RNA in situ); (embryonic stage 15, RNA in situ); 2 more
- CG8560: (embryonic stage 15, RNA in situ); (embryonic stage 16, RNA in situ); 2 more
- CG8630: (embryonic stage 13, RNA in situ); (embryonic stage 14, RNA in situ); 2 more
- CG8907: (embryonic stage 14, RNA in situ); (embryonic stage 16, RNA in situ); 2 more
- CG9175: (embryonic stage 14, RNA in situ); (embryonic stage 15, RNA in situ); 2 more
- CG9302: (embryonic stage 15, RNA in situ); (embryonic stage 16, RNA in situ); 2 more
- CG9411: (embryonic stage 13, RNA in situ); (embryonic stage 14, RNA in situ); 2 more
- CG9436: (embryonic stage 15, RNA in situ); (embryonic stage 14, RNA in situ); 2 more
- CG9515: (embryonic stage 16, RNA in situ); (embryonic stage 13, RNA in situ); 2 more
- CG9518: (embryonic stage 15, RNA in situ); (embryonic stage 14, RNA in situ); 2 more
- CG9590: (embryonic stage 13, RNA in situ); (embryonic stage 16, RNA in situ); 2 more
- CG9701: (embryonic stage 15, RNA in situ); (embryonic stage 16, RNA in situ); 2 more
- CG9706: (embryonic stage 14, RNA in situ); (embryonic stage 13, RNA in situ); 2 more
- CG9747: (embryonic stage 13, RNA in situ); (embryonic stage 14, RNA in situ); 2 more
- Chd64: (embryonic stage 16, RNA in situ); (embryonic stage 13, RNA in situ); 2 more
- CHKov2: (embryonic stage 13, RNA in situ); (embryonic stage 14, RNA in situ); 2 more
- CHOp24: (embryonic stage 16, RNA in situ); (embryonic stage 14, RNA in situ); 2 more
- cl: (embryonic stage 14, RNA in situ); (embryonic stage 15, RNA in situ); 2 more
- Clic: (embryonic stage 15, RNA in situ); (embryonic stage 13, RNA in situ); 2 more
- Cog1: (embryonic stage 16, RNA in situ); (embryonic stage 14, RNA in situ); 2 more
- Cog3 (Component of oligomeric golgi complex 3): (embryonic stage 14, RNA in situ); (embryonic stage 15, RNA in situ); 2 more
- Cog6: (embryonic stage 15, RNA in situ); (embryonic stage 13, RNA in situ); 2 more
- cold (coiled): (embryonic stage 16, RNA in situ); (embryonic stage 13, RNA in situ); 2 more
- comm: (embryonic stage 16, RNA in situ); (embryonic stage 15, RNA in situ); 2 more
- Cph: (embryonic stage 16, RNA in situ); (embryonic stage 13, RNA in situ); 2 more
- Cpr23B: (embryonic stage 16, RNA in situ); (embryonic stage 15, RNA in situ); 2 more
- Cpr65Av: (embryonic stage 16, RNA in situ); (embryonic stage 13, RNA in situ); 2 more
- CrebA: (embryonic stage 16, RNA in situ); (embryonic stage 13, RNA in situ); 4 more
- Cth: (embryonic stage 15, RNA in situ); (embryonic stage 13, RNA in situ); 2 more
- Cyp317a1: (embryonic stage 11, RNA in situ) PMID:19289821; (embryonic stage 12, RNA in situ) PMID:19289821
- Cyp49a1: (embryonic stage 16, RNA in situ); (embryonic stage 15, RNA in situ); 2 more
- CysRS: (embryonic stage 13, RNA in situ); (embryonic stage 15, RNA in situ); 2 more
- cysu: (embryonic stage 16, RNA in situ); (embryonic stage 14, RNA in situ); 2 more
- Daao1: (embryonic stage 15, RNA in situ); (embryonic stage 14, RNA in situ); 2 more
- Ddc: (embryonic stage 14, RNA in situ); (embryonic stage 15, RNA in situ); 2 more
- Delta: (embryonic stage 13, RNA in situ); (embryonic stage 16, RNA in situ); 2 more
- DnaJ-1: (embryonic stage 14, RNA in situ); (embryonic stage 16, RNA in situ); 2 more
- dnc: (embryonic stage 13, RNA in situ); (embryonic stage 15, RNA in situ); 2 more
- dpy: (embryonic stage 16, RNA in situ); (embryonic stage 14, RNA in situ); 2 more
- drk (downstream of receptor kinase): (embryonic stage 14, RNA in situ); (embryonic stage 16, RNA in situ); 2 more
- drm: (embryonic stage 13, RNA in situ); (embryonic stage 14, RNA in situ); 3 more
- dve: (embryonic stage 14, RNA in situ); (embryonic stage 16, RNA in situ); 2 more
- eca: (embryonic stage 15, RNA in situ); (embryonic stage 14, RNA in situ); 2 more
- Egm: (embryonic stage 15, RNA in situ); (embryonic stage 16, RNA in situ); 2 more
- eIF2Bdelta: (embryonic stage 15, RNA in situ); (embryonic stage 16, RNA in situ); 2 more
- eIF3j: (embryonic stage 15, RNA in situ); (embryonic stage 16, RNA in situ); 2 more
- ergic53: (embryonic stage 15, RNA in situ); (embryonic stage 16, RNA in situ); 2 more
- ERp60: (embryonic stage 14, RNA in situ); (embryonic stage 15, RNA in situ); 2 more
- Esp (Epidermal stripes and patches): (embryonic stage 13, RNA in situ); (embryonic stage 14, RNA in situ); 2 more
- Est17: (embryonic stage 15, RNA in situ); (embryonic stage 14, RNA in situ); 2 more
- Ets21C: (embryonic stage 16, RNA in situ); (embryonic stage 13, RNA in situ); 2 more
- Fatp2: (embryonic stage 13, RNA in situ); (embryonic stage 15, RNA in situ); 2 more
- fkh: (embryonic stage 16, RNA in situ); (embryonic stage 15, RNA in situ); 2 more
- fng: (embryonic stage 16, RNA in situ); (embryonic stage 15, RNA in situ); 2 more
- foxo: (embryonic stage 15, RNA in situ); (embryonic stage 16, RNA in situ); 2 more
- ftz-f1 (ftz transcription factor 1): (embryonic stage 16, RNA in situ); (embryonic stage 13, RNA in situ); 2 more
- Gale: (embryonic stage 16, RNA in situ); (embryonic stage 14, RNA in situ); 2 more

Structure: embryonic proventriculus
Proventriculus of the embryo. It contains three distinct cell layers: inner, intermediate and outer. At the anterior end, corresponding to the most anterior region of the midgut, imaginal cells are found at the level of the intermediate layer.
Identifier: FBbt:00005607
Parent terms: is a proventriculus; part of presumptive embryonic/larval digestive system
Child terms with annotated genes: embryonic proventriculus inner layer (61); embryonic proventriculus intermediate layer (27); embryonic proventriculus outer layer (1)
